Organism: Homo sapiens
Source: Harmonizome dataset GO Molecular Function Annotations 2015
Set type: molecular function

Genes (53):
TAF1, ATF2, KANSL1, TAF9, KANSL3, CREBBP, SRCAP, KAT6B, KANSL2, OGT, KAT2B, ARRB1, EDF1, NCOA3, BRCA2, TAF10, EP300, OGA, TADA1, TAF5L, NCOA2, KAT8, BAZ1A, WDR5, NAA60,
NAA50, GTF3C4, CDYL, ELP3, HCFC1, SAP130, TADA2A, HAT1, KAT7, TADA3, MED24, MCRS1, TAF5, PHF20, KAT5, EPC1, USP22, CLOCK, KAT6A, NCOA1, ING3, ELP4, SUPT3H, TAF1L, TAF6L,
SUPT7L, KAT14, KAT2A

Gene list: histone acetyltransferase activity
Catalysis of the reaction: acetyl-CoA + histone = CoA + acetyl-histone. (Gene Ontology, GO_0004402)
Link: http://amigo.geneontology.org/amigo/term/GO:0004402
